# parallel actin filament bundle assembly

Organism: Rattus norvegicus
Source: Gene Ontology annotations
Aspect: biological process
Evidence codes: ISO sequence orthology

Assembly of actin filament bundles in which the filaments are tightly packed (approximately 10-20 nm apart) and oriented with the same polarity.

Genes annotated directly (4):
- Ush1c (USH1 protein network component harmonin): acts upstream of or within, ISO
- Aif1 (allograft inflammatory factor 1): involved in, ISO
- Fscn1 (fascin actin-bundling protein 1): involved in, ISO
- Espn (espin): acts upstream of or within, ISO

Further genes annotated to more specific terms (5):
- Fmn2 (formin 2)
- Myo1a (myosin IA)
- Fmn1 (formin 1)
- Spire1 (spire-type actin nucleation factor 1)
- Spire2 (spire-type actin nucleation factor 2)

Identifier: GO:0030046
Parent terms: is a actin filament bundle assembly
Child terms with annotated genes: microvillar actin bundle assembly (2); formin-nucleated actin cable assembly (4)
